microRNA: hsa-miR-10b-5p (part 1 of 2)
Species: Homo sapiens
Database: DIANA-TarBase v9

Targets supported by 3LIFE (13):
- ASCL2 (achaete-scute family bHLH transcription factor 2)
- DLX1 (distal-less homeobox 1)
- HHAT (hedgehog acyltransferase)
- HOXD1 (homeobox D1)
- LYL1 (LYL1 basic helix-loop-helix family member)
- MYF5 (myogenic factor 5)
- NUAK2 (NUAK family kinase 2)
- OLFM3 (olfactomedin 3)
- SREBF1 (sterol regulatory element binding transcription factor 1)
- STAT6 (signal transducer and activator of transcription 6)
- TCF15 (transcription factor 15)
- TCF19 (transcription factor 19)
- USP6 (ubiquitin specific peptidase 6)

Targets supported by 3LIFE, Biotin-Microarrays, Luciferase Reporter Assay, PAR-CLIP (1):
- SDC1 (syndecan 1)

Targets supported by 3LIFE, Chimeric fragments, Luciferase Reporter Assay (1):
HOXD10

Targets supported by 3LIFE, Chimeric fragments, PAR-CLIP (1):
- CRK (CRK proto-oncogene, adaptor protein)

Targets supported by 3LIFE, HITS-CLIP (4):
- ZMYND11 (zinc finger MYND-type containing 11)
- RARG (retinoic acid receptor gamma)
- NCOA6 (nuclear receptor coactivator 6)
- NCOR2 (nuclear receptor corepressor 2)

Targets supported by 3LIFE, HITS-CLIP, Microarrays (2):
GATA3, HIVEP2

Targets supported by 3LIFE, HITS-CLIP, Microarrays, PAR-CLIP (1):
- FXR2 (FMR1 autosomal homolog 2)

Targets supported by 3LIFE, HITS-CLIP, PAR-CLIP (1):
ANXA7

Targets supported by 3LIFE, Microarrays (1):
HOXD11

Targets supported by 3LIFE, Microarrays, PAR-CLIP (1):
- DPF2 (double PHD fingers 2)

Targets supported by CLASH (5):
SETD7 FAM13A SLC25A30 PLA2G4F CTBP1

Targets supported by CLASH, HITS-CLIP (3):
LEMD3, RALBP1, PABPC1

Targets supported by CLASH, HITS-CLIP, PAR-CLIP (3):
NUFIP2 RGP1 FASN

Targets supported by CLASH, Microarrays (1):
LSS

Targets supported by CLASH, PAR-CLIP (1):
- H2AC11 (H2A clustered histone 11)

Targets supported by Chimeric fragments (23):
ARSK ASF1A ATXN7L3 COPS7A CRLF3 EFCAB14 EFR3B FJX1 H4C3 HNRNPU INIP LANCL1 MASTL NAXD PANX1 RPL13A SKA2 SLC38A2 TCF20 TMEM248 TSEN34 UBE2G1 WAPL

Targets supported by Chimeric fragments, HITS-CLIP (10):
ARID4B, CCNC, CDK6, CERT1, MAPK1, MATR3, PRTG, RB1CC1, RBSN, ZBTB10

Targets supported by Chimeric fragments, HITS-CLIP, Luciferase Reporter Assay, Western Blot, qPCR (1):
- BCL2L11 (BCL2 like 11)

Targets supported by Chimeric fragments, HITS-CLIP, Microarrays (4):
- LRRC58 (leucine rich repeat containing 58)
- NUDT21 (nudix hydrolase 21)
- GCLM (glutamate-cysteine ligase modifier subunit)
- NAA50 (N-alpha-acetyltransferase 50, NatE catalytic subunit)

Targets supported by Chimeric fragments, HITS-CLIP, Microarrays, PAR-CLIP (2):
MAP1B, PIM3

Targets supported by Chimeric fragments, HITS-CLIP, PAR-CLIP (13):
- LGALSL (galectin like)
- TNPO2 (transportin 2)
- CSTF2T (cleavage stimulation factor subunit 2 tau variant)
- UBE2I (ubiquitin conjugating enzyme E2 I)
- WEE1 (WEE1 G2 checkpoint kinase)
- CS (citrate synthase)
- ELOVL5 (ELOVL fatty acid elongase 5)
- OTUD1 (OTU deubiquitinase 1)
- TMED2 (transmembrane p24 trafficking protein 2)
- GSPT1 (G1 to S phase transition 1)
- SERTAD3 (SERTA domain containing 3)
- RORA (RAR related orphan receptor A)
- KPNB1 (karyopherin subunit beta 1)

Targets supported by Chimeric fragments, Microarrays (1):
DUSP1

Targets supported by Chimeric fragments, Microarrays, PAR-CLIP (1):
TLE3

Targets supported by Chimeric fragments, PAR-CLIP (3):
- ID4 (inhibitor of DNA binding 4)
- ELOVL2 (ELOVL fatty acid elongase 2)
- DUSP3 (dual specificity phosphatase 3)

Targets supported by HITS-CLIP (1297):
AARS1, ABCA12, ABCF2, ABCF2-H2BK1, ABCG1, ABHD3, ABL1, ACACA, ACBD3, ACSL3, ACTN2, ACVR2A, ADAM9, ADAMTS15, ADCK1, ADCY1, ADGRV1, ADH5, ADNP2, AFDN, AFF1, AFP, AGFG1, AGFG2, AGGF1,
AGRN, AIF1L, AKAP10, AKAP11, AKIRIN2, ALG14, ALG3, ALPK3, ALPL, AMFR, AMPD2, ANK1, ANK3, ANKFY1, ANKHD1, ANKHD1-EIF4EBP3, ANKLE2, ANKRA2, ANKRD12, ANKRD13A, ANKRD17, ANKRD39, ANKRD40, ANKS1A, ANLN,
ANTXR1, ANXA2, ANXA5, AP1AR, AP1G1, AP4E1, AP5M1, API5, APLP2, APPBP2, APPL2, APRT, ARF3, ARF4, ARFGAP2, ARFGEF2, ARG2, ARHGAP11A, ARHGAP26, ARHGAP5, ARHGEF12, ARHGEF26, ARIH2, ARL4D, ARL5B,
ARMH3, ARPC1A, ARPC5, ASAH1, ATAD2, ATF2, ATF6B, ATF7IP, ATG4B, ATP10D, ATP1B3, ATP2B1, ATP5F1A, ATP6AP1, ATP6V1A, ATP6V1G1, ATP6V1G2-DDX39B, ATP7A, ATPAF2, ATXN2L, ATXN7, ATXN7L1, AVL9, AXIN1, B2M,
B3GNT7, B4GALNT4, B4GALT5, BAG3, BAG5, BAG6, BAZ2B, BBX, BCAR1, BCAT1, BCL6B, BHLHE40, BICD2, BIRC2, BLTP2, BLTP3A, BMAL2, BMPER, BMPR2, BNIP2, BOD1L1, BPTF, BRF1, BRF2, BRI3BP,
BRPF3, BRWD1, BRWD3, BTF3L4, BTG3, BTN3A2, BUB1, BUB3, C11orf24, C2CD3, C2orf68, C5AR2, C5orf24, C6orf141, CA6, CABLES2, CACNA2D1, CALU, CAMK2G, CAMKK2, CAND1, CAPN1, CAPRIN1, CAPRIN2, CARMIL1,
CARNMT1, CASD1, CASK, CASP6, CASP7, CAV1, CBX1, CBX2, CCAR1, CCDC117, CCDC88A, CCNA2, CCNB1, CCND2, CCNT1, CCNT2, CCT7, CD47, CD55, CDC20, CDC34, CDC50B, CDC73, CDCA7L, CDCP1,
CDH11, CDH13, CDH3, CDK12, CDK13, CDKN2B, CDS1, CECR2, CELSR2, CEMIP2, CENPB, CEP15, CEP152, CEP170B, CEP350, CFAP97, CFLAR, CGREF1, CHD2, CHD8, CHD9, CHDH, CHSY1, CIAO2A, CIB1,
CIC, CIPC, CIT, CITED2, CKMT2, CLASP2, CLCF1, CLIC4, CLIP4, CLOCK, CLSTN1, CLU, CMSS1, CMTR1, CNNM1, CNOT1, CNOT11, CNOT2, CNOT4, CNOT6, CNOT8, CNOT9, CNPY3, COA7, COL12A1,
COL1A1, COL1A2, COL2A1, COL3A1, COL4A1, COL4A5, COL5A1, COL5A2, COL6A1, COL6A3, COP1, COPA, COPG2, COPS2, CORO1C, COX7A2, CPNE2, CPNE3, CPSF7, CREB1, CREB3L4, CREBL2, CRIM1, CRISPLD1, CRY2,
CTDSPL2, CTNNBIP1, CTNND1, CTSB, CTSD, CUL4B, CUL7, CXCL12, CYBRD1, CYFIP1, CYP2J2, CYP51A1, DAZAP1, DBI, DBNL, DBT, DCAF15, DCLRE1B, DCP1A, DCP2, DCTD, DCTN4, DCXR, DDB1, DDHD2,
DDIT4, DDX1, DDX17, DDX39B, DDX46, DDX51, DEDD, DERL1, DES, DESI2, DFFA, DGKH, DHCR24, DHCR7, DHX32, DHX36, DICER1, DIP2B, DIP2C, DIRAS1, DLD, DLG3, DLGAP5, DMPK, DMXL2,
DNAH7, DNAJA2, DNAJB9, DNAJC11, DNAJC13, DNM1L, DNTTIP2, DOCK9, DOHH, DOP1A, DPY19L4, DR1, DRICH1, DSP, DST, DUSP2, DVL3, DYNC1LI2, ECT2, EDC3, EDEM3, EEA1, EEF1AKMT2, EEF1E1, EEF1E1-BLOC1S5,
EFHD2, EGFL7, EHBP1, EHF, EHMT1, EIF2AK1, EIF2AK3, EIF2S1, EIF2S3, EIF4E2, EIF4EBP2, ELAC2, ELAPOR2, ELK1, ELK3, ELL3, EMC7, EML4, EMP2, ENAH, ENSG00000203546, ENSG00000228144, ENSG00000255330, ENSG00000256500, ENSG00000258539,
ENSG00000258790, ENSG00000260342, ENSG00000262560, ENSG00000266086, ENSG00000269711, ENSG00000271741, ENSG00000272822, ENSG00000280893, ENSG00000281348, ENSG00000283765, ENSG00000284820, ENSG00000285542, ENSG00000285558, ENSG00000285625, ENSG00000286235, ENSG00000288591, ENSG00000288698, ENSG00000288725, ENSG00000289027, ENSG00000289282, ENSG00000290315, ENTPD6, EP400, EPAS1, EPB41L3,
EPB41L4B, EPCAM, EPHA4, EPPK1, ERBB3, ERCC3, ERCC6, ERCC8, ERGIC1, ERLIN1, ESR1, ESRP2, ESRRG, ESYT1, ETF1, ETV1, EWSR1, EXTL2, EXTL3, FAABTP, FAM133B, FAM76B, FAM91A1, FAT4, FBN1,
FBN2, FBRS, FBXL20, FBXO22, FBXO3, FEN1, FKBP15, FKBP3, FMC1-LUC7L2, FMR1, FNDC3A, FOXA2, FOXF2, FOXJ2, FOXM1, FRMD4A, FRS2, FSCN1, FUBP1, FUBP3, FYCO1, FYRD1, FZD4, G2E3, GABARAPL1,
GABARAPL2, GAN, GARNL3, GATA6, GATAD2B, GCC2, GCN1, GCOM1, GET1, GET1-SH3BGR, GFM2, GFPT1, GFRA1, GFUS, GGA2, GGNBP2, GLE1, GLG1, GLI3, GLMP, GLS, GLUD1, GLYR1, GNAI3, GNAL,
GNB2, GNG5, GOLGA4, GPAA1, GPAT3, GPATCH8, GPBP1L1, GPC1, GPHN, GPR3, GPSM2, GREB1, GRSF1, GTF2A1, GTF2E2, GTF2H1, GTF2I, GTF3C4, GUK1, GYG1, GYS1, GZF1, H2AC12, H2AC13, H2AC14,
H2AC15, H2AC4, H3-5, HADHA, HCN2, HDAC3, HDAC7, HEATR5A, HEATR5B, HELLS, HELQ, HELZ, HEXIM1, HGS, HIBADH, HIF1A, HIPK3, HIVEP1, HIVEP3, HK1, HLA-DRA, HLA-DRB1, HMBOX1, HMGN4, HMGXB4,
HNRNPDL, HNRNPH3, HNRNPK, HOXB4, HPCAL1, HSPA12A, HSPA1A, HSPA1B, HSPA4L, HSPA9, HUNK, HYCC2, HYOU1, IARS1, ICE1, IDE, IDH1, IDH3B, IER3, IER5L, IFIT2, IFNGR1, IGF1R, IGSF3, IGSF9B,
IKZF4, IKZF5, INHBB, INPP4B, INPP5J, INPPL1, IPO5, IQGAP1, IQGAP3, IREB2, ISG20L2, ITGA5, ITGAV, ITGB8, ITPR2, ITPRID2, IVNS1ABP, JARID2, JKAMP, JPH1, JPT2, KAT6B, KAT7, KATNIP, KAZN,
KBTBD2, KCTD11, KDM2A, KDM3B, KDM6A, KGD4, KHDC4, KIAA2013, KIF20B, KIF24, KIF3B, KIF5B, KLF11, KLF12, KLF3, KLF7, KLHDC10, KLHDC2, KMT2C, KMT5A, KMT5B, KNOP1, KRR1, KRT18, KRT19,
LAMA4, LAMA5, LAMTOR4, LARP1, LARP4B, LDB3, LFNG, LGMN, LIG4, LIMA1, LIN54, LIPG, LIPT2, LMBR1L, LMLN, LOC122539214, LOC128125822, LONP2, LOX, LPIN1, LPP, LRATD2, LRIF1, LRP1, LRP10,
LRP6, LRPPRC, LRRC17, LRRC41, LRRN1, LSM14A, LSM4, LTAP1, LUC7L3, LYSMD3, MACF1, MACROH2A1, MAFK, MAGED2, MAMDC2, MAML2, MAN1A2, MAN2A1, MAN2A2, MAP2K4, MAP3K14, MAP3K2, MAP3K4, MAP3K7, MAP4K3,
MAP4K5, MAPK14, MAPK1IP1L, MAPK4, MAPK8, MAPKAPK3, MAPKBP1, MAST1, MAVS, MBD2, MBD5, MBOAT2, MBTD1, MBTPS1, MBTPS2, MCM2, MCM4, MCM8, MCRIP1, MDH1, MECOM, MED12L, MED23, MED24, MEGF6,
MELK, MESD, MET, METRN, MGA, MIA-RAB4B, MICAL1, MID2, MIEF1, MIEN1, MKRN1, MLEC, MLH3, MLLT1, MLLT10, MLLT6, MMS19, MNMIP1, MNT, MOB1A, MOG, MORF4L2, MPDZ, MPHOSPH9, MPRIP,
MRFAP1L1, MRTFB, MSH2, MSH6, MSL1, MSL2, MSMO1, MTCH1, MTCL3, MTF1, MTF2, MTMR3, MTMR4, MTMR6, MTX1, MTX3, MUC16, MUC6, MXI1, MYBL1, MYH7, MYL6, MYLK, MYO15A, MYO1C,
MYO1D, MYO5C, MYO9A, MYOF, MYT1L, MYZAP, N4BP2, NAA15, NAA25, NAA30, NAA60, NABP1, NACC2, NANS, NCAPG, NCBP3, NCLN, NCOA2, NDRG1, NDUFA6, NDUFAF6, NDUFAF7, NECTIN4, NEDD1, NEDD4,
NEDD4L, NEGR1, NEIL2, NEK6, NF1, NFE2L1, NFIX, NFKB1, NHLRC2, NINJ2, NKTR, NLGN2, NLK, NMT2, NOCT, NOLC1, NOMO2, NOP16, NOP58, NPEPPS, NPNT, NR2C2, NR2F2, NR3C1, NR4A3,
NRARP, NRBP1, NRF1, NRM, NSMCE4A, NSUN2, NSUN7, NT5C2, NT5E, NUB1, NUDT19, NUP107, NUP153, NUP205, NUP210, NUP54, NUP98, NXPE3, NYAP2, NYNRIN, OAS2, OBSL1, OGA, OGFRL1, OGT,
OLA1, OPA1, ORMDL1, OSBPL1A, OSBPL7, PACC1, PAGR1, PALLD, PAPOLA, PARK7, PARL, PARP6, PATL1, PATL2, PAWR, PCBD1, PCDH18, PCGF3, PCNP, PDE7A, PDPR, PDS5A, PEAK1, PEG10, PER3,
PERP, PFKFB2, PFKL, PGAP1, PGM2L1, PGM3, PHACTR2, PHC2, PHF8, PHIP, PHKA1, PHKA2, PICALM, PIGW, PIH1D1, PIP4K2C, PITPNA, PJA1, PKN2, PKP4, PLD3, PLEKHA3, PLEKHA7, PLEKHG3, PLEKHM3,
PLOD1, PLOD2, PLSCR4, PNPT1, POFUT2, POGK, POLR1E, POLR2C, POLR3A, POLR3K, POMK, POPDC3, POU2F1, PPFIBP2, PPM1D, PPM1G, PPM1J, PPME1, PPP1CC, PPP1R10, PPP1R13B, PPP1R15B, PPP2CB, PPP2R5C, PPP3CA,
PPP3CB, PPP4R3B, PPP6C, PRKCA, PRKCI, PRKD2, PRODH, PRORP, PROSER1, PRP4K, PRR13, PRRC1, PRRC2B, PRRC2C, PRSS12, PRXL2A, PSD4, PSEN1, PSMA3, PSMD2, PSMD4, PSMD5, PSME4, PTDSS1, PTGER4,
PTPN1, PTPN11, PTPN13, PTPN3, PTPN4, PTPRA, PTPRK, PUM1, PURB, PXDN, PYCR1, PYGO2, QKI, QRICH1, QSER1, R3HDM1, RAB22A, RAB4B, RAB5A, RABGAP1, RAC1, RAD54L2, RALGAPA2, RANBP2, RAPGEF6,
RBL1, RBM12, RBM14, RBM15, RBM17, RBM27, RBM3, RBM47, RBM5, RBMS1, RBMXL1, RC3H2, RCOR1, RCSD1, REEP3, REEP4, REPS2, RET, RETREG2, REV1, REXO1, RFC5, RFFL, RFLNB, RFX5,
RGS4, RHOD, RHPN1, RIC1, RLF, RLIM, RNF115, RNF14, RNF141, RNF152, RNF213, RNFT1, RNGTT, ROBO1, ROR1, RORB, RPAP1, RPF2, RPL13, RPL5, RPLP0, RPS15A, RPS17, RPS3, RPS6,
RPS6KA3, RPS6KB1, RPS6KC1, RRM1, RRP1B, RSPH3, RSPO4, RUMY3, RXYLT1, S100A4, S1PR3, SACM1L, SAMD4A, SAP130, SAP30BP, SBF2, SBNO2, SCAF11, SCAMP1, SCFD1, SCRN1, SCUBE2, SCYL2, SEC14L1, SEC23B,
SEC24A, SEC31A, SEMA6B, SENP3, SENP3-EIF4A1, SEPTIN2, SEPTIN7, SERP1, SESN1, SESN3, SETD3, SETSIP, SETX, SF3A1, SH3BGRL, SH3BP5L, SH3GLB1, SH3RF1, SHC1, SHOC2, SHROOM3, SIK2, SIMC1, SIPA1L1, SIX4,
SKIL, SLC12A4, SLC15A3, SLC25A15, SLC25A46, SLC26A2, SLC30A5, SLC30A6, SLC31A1, SLC31A2, SLC35A4, SLC35B1, SLC35F5, SLC37A1, SLC38A9, SLC40A1, SLC44A2, SLC45A4, SLC71A2, SLC7A2, SLC7A6, SLC9A6, SLC9A7, SLCO5A1, SLFNL1,
SLIT2, SLMAP, SLU7, SMAD1, SMAD2, SMAD5, SMAP1, SMARCA2, SMARCA5, SMC2, SMC4, SMCHD1, SMNDC1, SMOC1, SMURF1, SND1, SNX12, SNX14, SNX18, SNX33, SOCS5, SORD, SOX11, SOX12, SOX4,
SP1, SP4, SPAG9, SPARCL1, SPCS1, SPIN1, SPOCK1, SPPL3, SPRED1, SPRTN, SREK1, SRSF2, SRSF4, SRSF5, SS18, SS18L1, SSX2IP, STARD7, STAT3, STAT5B, STON2, STRN, STX5, SUGP2, SULF2,
SUMF2, SUN1, SUPT5H, SURF4, SUSD6, SWAP70, SYNE1, SYNE2, SYNJ2BP, SYNJ2BP-COX16, SYNRG, SYTL5, TACC2, TADA2B, TAGLN2, TANC1, TASOR2, TBC1D22B, TBC1D30, TBC1D9, TBL1XR1, TBX5, TCAF1, TEAD2, TECPR1,
TECTA, TENM2, TET2, TET3, TFIP11, TGFBI, TGFBR1, TGOLN2, TGS1, THBS1, THRAP3, TIA1, TIAL1, TIMM17B, TIMM8A, TIMP3, TINAGL1, TJAP1, TJP1, TLNRD1, TM4SF1, TM9SF3, TMBIM4, TMCC2, TMED10,
TMED7, TMEM120A, TMEM131, TMEM132B, TMEM150A, TMEM165, TMEM167B, TMEM185A, TMEM250, TMX1, TMX2-CTNND1, TNFRSF10B, TNFRSF11A, TNK2, TNKS2, TNPO3, TNS3, TOLLIP, TOP1, TP53INP2, TPP2, TRAF6, TRAF7, TRAK2, TRAPPC1,
TRAPPC12, TRAPPC3, TRAPPC5, TRAPPC8, TRHDE, TRIM3, TRIM50, TRIP12, TRMT2A, TRPM7, TSC2, TSPAN15, TSPAN33, TSPAN9, TTBK2, TTC1, TTC3, TTC39A, TTC7B, TTF2, TTN, TWF2, TXN2, TYK2, U2SURP,
UACA, UAP1, UBA2, UBE2D2, UBE2E1, UBE2J1, UBE2Q1, UBE2Q2, UBL4A, UBQLN4, UBXN6, UCK2, UEVLD, UGDH, UGP2, UHMK1, UNC119B, URB2, USF3, USO1, USP10, USP12, USP15, USP24, USP32,
USP33, USP40, USP47, USP5, USP6NL, USP8, UXS1, VANGL1, VAV3, VDAC1, VDAC2, VHL, VIM, VKORC1L1, VMA21, VMP1, VPS13D, VPS41, VPS4B, VWA8, WASF2, WASHC5, WASL, WDFY3, WDR1,
WDR11, WDR26, WDR33, WDR4, WDR46, WDR47, WDR62, WDR73, WDR77, WIPF2, WIZ, WNT5A, WSB1, WTAP, WWC2, XIRP1, XPC, XPNPEP3, XPOT, XRN1, XXYLT1, YAP1, YEATS4, YIPF5, YLPM1,
YOD1, YWHAZ, ZBTB18, ZBTB37, ZBTB4, ZBTB42, ZBTB45, ZC3H18, ZC3H4, ZC3HAV1, ZCCHC14, ZCCHC24, ZCCHC3, ZDBF2, ZDHHC17, ZDHHC23, ZFAND3, ZFC3H1, ZFHX3, ZFP91, ZFPM1, ZFX, ZFYVE16, ZKSCAN1, ZMIZ1,
ZMYM3, ZMYM6, ZNF100, ZNF121, ZNF134, ZNF16, ZNF2, ZNF202, ZNF207, ZNF22, ZNF462, ZNF507, ZNF511, ZNF511-PRAP1, ZNF608, ZNF609, ZNF652, ZNF691, ZNF696, ZNF770, ZNF792, ZZEF1

Targets supported by HITS-CLIP, Luciferase Reporter Assay (1):
- PTEN (phosphatase and tensin homolog)

Targets supported by HITS-CLIP, Luciferase Reporter Assay, PAR-CLIP (1):
TFAP2C

Targets supported by HITS-CLIP, Luciferase Reporter Assay, Western Blot, qPCR (2):
MAPRE1, SRSF1

Targets supported by HITS-CLIP, Microarrays (85):
- ABHD13 (abhydrolase domain containing 13)
- ADAM10 (ADAM metallopeptidase domain 10)
- ADORA2B (adenosine A2b receptor)
- AFTPH (aftiphilin)
- AJUBA (ajuba LIM protein)
- ARMC8 (armadillo repeat containing 8)
- ARNT2 (aryl hydrocarbon receptor nuclear translocator 2)
- ATP6V1B2 (ATPase H+ transporting V1 subunit B2)
- ATXN1L (ataxin 1 like)
- ATXN2 (ataxin 2)
- ATXN7L3B (ataxin 7 like 3B)
- BBS7 (Bardet-Biedl syndrome 7)
- BCL11B (BCL11 transcription factor B)
- BDNF (brain derived neurotrophic factor)
- BTG1 (BTG anti-proliferation factor 1)
- CAPN7 (calpain 7)
- CCDC71L (coiled-coil domain containing 71 like)
- CCN2 (cellular communication network factor 2)
- CDC50A (cell division cycle 50 P4-ATPase accessory subunit A)
- CEBPB (CCAAT enhancer binding protein beta)
- CEMIP (cell migration inducing hyaluronidase 1)
- CSF3 (colony stimulating factor 3)
- DAPK1 (death associated protein kinase 1)
- DCAF10 (DDB1 and CUL4 associated factor 10)
- DDX5 (DEAD-box helicase 5)
- DOCK11 (dedicator of cytokinesis 11)
- DUSP10 (dual specificity phosphatase 10)
- DUSP5 (dual specificity phosphatase 5)
- DUSP6 (dual specificity phosphatase 6)
- EDC4 (enhancer of mRNA decapping 4)
- EGR1 (early growth response 1)
- EGR3 (early growth response 3)
- ELP2 (elongator acetyltransferase complex subunit 2)
- ERN1 (endoplasmic reticulum to nucleus signaling 1)
- EXOSC5 (exosome component 5)
- EXOSC6 (exosome component 6)
- FAM43A (family with sequence similarity 43 member A)
- FBXO28 (F-box protein 28)
- FNIP1 (folliculin interacting protein 1)
- FOXC1 (forkhead box C1)
- H1-0 (H1.0 linker histone)
- H2AC16 (H2A clustered histone 16)
- HAS2 (hyaluronan synthase 2)
- HK2 (hexokinase 2)
- INSIG2 (insulin induced gene 2)
- ITGA6 (integrin subunit alpha 6)
- KCMF1 (potassium channel modulatory factor 1)
- KCTD12 (potassium channel tetramerization domain containing 12)
- KLF6 (KLF transcription factor 6)
- LIN7C (lin-7 cell polarity scaffold C)
- M6PR (mannose-6-phosphate receptor, cation dependent)
- MED13L (mediator complex subunit 13L)
- MYO1B (myosin IB)
- NCOA1 (nuclear receptor coactivator 1)
- NCOR1 (nuclear receptor corepressor 1)
- PDCD4 (programmed cell death 4)
- PGBD1 (piggyBac transposable element derived 1)
- PIAS4 (protein inhibitor of activated STAT 4)
- PM20D2 (peptidase M20 domain containing 2)
- PPP1R3D (protein phosphatase 1 regulatory subunit 3D)
- PPP2CA (protein phosphatase 2 catalytic subunit alpha)
- RAB11FIP2 (RAB11 family interacting protein 2)
- RBM25 (RNA binding motif protein 25)
- RMND5A (required for meiotic nuclear division 5 homolog A)
- SESN2 (sestrin 2)
- SETD6 (SET domain containing 6, protein lysine methyltransferase)
- SINHCAF (SIN3-HDAC complex associated factor)
- SLC16A1 (solute carrier family 16 member 1)
- SLC3A2 (solute carrier family 3 member 2)
- SPRY4 (sprouty RTK signaling antagonist 4)
- SPRYD7 (SPRY domain containing 7)
- SRPK2 (SRSF protein kinase 2)
- TBC1D15 (TBC1 domain family member 15)
- TENT4B (terminal nucleotidyltransferase 4B)
- THBD (thrombomodulin)
- TMEM170B (transmembrane protein 170B)
- TRPS1 (transcriptional repressor GATA binding 1)
- UGCG (UDP-glucose ceramide glucosyltransferase)
